Regorafenib
Homo sapiens, DSigDB

Evidence: kinase inhibitor profiling, FDA panel

Targets (33):
- BRAF (B-Raf proto-oncogene, serine/threonine kinase): IC50 28.0 nM; IC50 19.0 nM; 9.32856% of control activity at 1uM
- CSF1R (colony stimulating factor 1 receptor): 7.57238% of control activity at 1uM
- DDR1 (discoidin domain receptor tyrosine kinase 1): -0.842912% of control activity at 1uM
- DDR2 (discoidin domain receptor tyrosine kinase 2): -1.69492% of control activity at 1uM
- EPHA2 (EPH receptor A2): 12.3987% of control activity at 1uM
- EPHA4 (EPH receptor A4): 8.37945% of control activity at 1uM
- EPHA5 (EPH receptor A5): 2.68222% of control activity at 1uM
- EPHA6 (EPH receptor A6): -3.30836% of control activity at 1uM
- EPHA8 (EPH receptor A8): 4.81602% of control activity at 1uM
- FGFR1 (fibroblast growth factor receptor 1): IC50 202.0 nM; 3.58535% of control activity at 1uM
- FGFR2 (fibroblast growth factor receptor 2): -2.6703% of control activity at 1uM
- FGFR3 (fibroblast growth factor receptor 3): 3.32577% of control activity at 1uM; 0.545455% of control activity at 1uM; -0.974252% of control activity at 1uM
- FLT1 (fms related receptor tyrosine kinase 1): IC50 13.0 nM; -2.27273% of control activity at 1uM
- FLT4 (fms related receptor tyrosine kinase 4): IC50 46.0 nM; -3.5575% of control activity at 1uM
- FRK (fyn related Src family tyrosine kinase): 10.4956% of control activity at 1uM
- HIPK3 (homeodomain interacting protein kinase 3): 11.7962% of control activity at 1uM
- HIPK4 (homeodomain interacting protein kinase 4): -0.327869% of control activity at 1uM
- KDR (kinase insert domain receptor): IC50 4.2 nM; -2.65043% of control activity at 1uM
- KIT (KIT proto-oncogene, receptor tyrosine kinase): IC50 7.0 nM; -0.320171% of control activity at 1uM; -0.853242% of control activity at 1uM; 0.851064% of control activity at 1uM
- LCK (LCK proto-oncogene, Src family tyrosine kinase): 14.8999% of control activity at 1uM
- LYN (LYN proto-oncogene, Src family tyrosine kinase): 10.7023% of control activity at 1uM
- MAP2K3 (mitogen-activated protein kinase kinase 3): 10.1664% of control activity at 1uM
- MAP2K6 (mitogen-activated protein kinase kinase 6): 6.80327% of control activity at 1uM
- MAPK11 (mitogen-activated protein kinase 11): 2.27409% of control activity at 1uM
- MAPK14 (mitogen-activated protein kinase 14): 6.11492% of control activity at 1uM
- NTRK1 (neurotrophic receptor tyrosine kinase 1): 9.77376% of control activity at 1uM
- NTRK3 (neurotrophic receptor tyrosine kinase 3): 7.24432% of control activity at 1uM
- PDGFRA (platelet derived growth factor receptor alpha): -1.44665% of control activity at 1uM; -2.15827% of control activity at 1uM; 7.55886% of control activity at 1uM
- PDGFRB (platelet derived growth factor receptor beta): IC50 22.0 nM; -2.5% of control activity at 1uM
- RAF1 (Raf-1 proto-oncogene, serine/threonine kinase): 3.62034% of control activity at 1uM
- RET (ret proto-oncogene): IC50 1.5 nM; -2.45902% of control activity at 1uM; -1.52801% of control activity at 1uM; -1.61677% of control activity at 1uM
- RPS6KB1 (ribosomal protein S6 kinase B1): 8.17844% of control activity at 1uM
- TEK (TEK receptor tyrosine kinase): IC50 311.0 nM
